Organism: Drosophila melanogaster
Source: FlyEnrichr library GO Molecular Function 2018
Set type: genes annotated to a Gene Ontology molecular function

Genes (15):
- lectin-37Db (lectin-37Db)
- lectin-37Da (lectin-37Da)
- lectin-24Db (lectin-24Db)
- lectin-24A (lectin-24A)
- lectin-46Ca (lectin-46Ca)
- lectin-21Ca (lectin-21Ca)
- CG43055 (uncharacterized protein)
- lectin-29Ca (lectin-29Ca)
- lectin-46Cb (lectin-46Cb)
- Lectin-galC1 (Galactose-specific C-type lectin)
- lectin-30A (lectin-30A)
- lectin-28C (lectin-28C)
- lectin-33A (lectin-33A)
- lectin-22C (lectin-22C)
- Acp29AB (Accessory gland protein 29AB)

Set: galactose binding (GO:0005534)
